Organism: Homo sapiens
Source: GeneSigDB
Tissue: Sarcoma
Study organism: Human
Platform: Custom cDNA Array
Source paper: PMID 11965276, Table11

Genes (26):
MYO6, ABCC4, MYLK, SPRY4, ACTA2, ENC1, SSX4, SSX3, GUCY1A1, BMP2, MYH11, ABCB1, EGFR, ACTG2, BMP7, CRABP1, MSX2, PTP4A3, IRX5, SYNJ1, SPRY1, RARG, KIT, LMOD1, SGCA,
TGFB2

Signature: Sarcoma_Nielsen02_36genes
Definitions of gene names
